Organism: Saccharomyces cerevisiae S288C
Source: Alliance of Genome Resources disease annotations
Evidence codes: IEA electronic annotation

Associated genes (2):
- FUS3 (mitogen-activated serine/threonine-protein kinase FUS3): implicated via orthology, IEA based on MAPK1 (Hsa)
- KSS1 (mitogen-activated serine/threonine-protein kinase KSS1): implicated via orthology, IEA based on MAPK1 (Hsa)

Disease: Noonan syndrome 13
A Noonan syndrome characterized by developmental delay, variably impaired intellectual development, reduced postnatal growth, and craniofacial anomalies that has material basis in heterozygous mutation in the MAPK1 gene on chromosome 22q11.22, where the mutation enhances phosphorylation of the kinase.
Identifier: DOID:0112161
Synonyms: MAPK1-RELATED CONDITION; NS13
Parent terms: is a autosomal dominant disease; is a Noonan syndrome
